ICD10:Q05
Homo sapiens, DISEASES (Jensen lab), knowledge channel; confidence from 1 to 5

Genes annotated directly (1):
- MTHFR (methylenetetrahydrofolate reductase): confidence 5, MedlinePlus
